# TMP catabolic process

Organism: Sus scrofa
Source: Gene Ontology annotations
Aspect: biological process
Evidence codes: IEA electronic annotation

The chemical reactions and pathways resulting in the breakdown of TMP, ribosylthymine monophosphate.

Genes annotated directly (3):
- DPYD (dihydropyrimidine dehydrogenase): involved in, IEA
- NT5C (5', 3'-nucleotidase, cytosolic): involved in, IEA
- NT5M (5',3'-nucleotidase, mitochondrial): involved in, IEA

Identifier: GO:0046045
Synonyms: TMP breakdown; TMP catabolism; TMP degradation
Parent terms: is a pyrimidine ribonucleoside monophosphate catabolic process; is a pyrimidine ribonucleotide catabolic process; is a TMP metabolic process
